Organism: Canis lupus familiaris
Source: Gene Ontology annotations
Aspect: molecular function
Evidence codes: IBA biological aspect of ancestor; IEA electronic annotation

Genes annotated directly: enables, IBA; IEA (4):
B3GALNT2, B3GNT6, B3GNT8, B3GNT9

Genes annotated directly: enables, IEA (16):
B3GNT3, B3GNT4, B3GNT7, GLT8D1, GLT8D2, LARGE1, LARGE2, LOC111097775, LOC119874463, LOC119874465, LOC119874467, LOC119876946, UGT1A6, UGT2B31, UGT3A2, UGT8

Further genes annotated to more specific terms (108):
B3GAT1 UGGT2 LFNG B3GALT6 CHSY3 CHPF2 B3GALT5 POGLUT1 CHSY1 PIGQ ACCS MGAT4D COLGALT1 HAS1 B4GALNT1 B4GALNT4 GALNT9 MGAT4B MGAT4F HAS2 XYLT2 MGAT2 GALNT17 CSGALNACT1 GALNT18
C1GALT1C1 MGAT5 C1GALT1 LALBA LOC119879146 GALNT12 HEXA EXT1 UGCG B4GAT1 GALNT13 HEXB POMGNT2 POGLUT3 B4GALNT3 XXYLT1 GALNT10 GALNTL6 GYS2 MGAT4E MFNG B3GALT2 UGGT1 A4GALT LOC100685413
B3GAT3 B3GAT2 POMGNT1 LOC102156144 B4GALT6 GALNT11 B4GALT1 GALNT16 GALNT15 GXYLT2 GBGT1 GYG2 GCNT3 EOGT RXYLT1 EXTL2 GALNT1 COLGALT2 GGTA1 CSGALNACT2 A4GNT POGLUT2 OGT QTGAL A0A8I3PHR6
MGAT5B B4GALT4 GXYLT1 B4GALNT2 B3GALNT1 MGAT4C GALNT5 GCNT2 CHPF B4GALT2 GYS1 GCNT1 GALNT3 LOC102152620 B4GALT7 GYG1 HAS3 EXTL1 GALNT8 ALG5 LOC100682872 EXTL3 GALNT6 B4GALT3 B3GALT4
RFNG B4GALT5 ALG14 GALNT14 PIGP XYLT1 MGAT4A GALNT2

GO term: UDP-glycosyltransferase activity
Catalysis of the transfer of a glycosyl group from a UDP-sugar to a small hydrophobic molecule.
Identifier: GO:0008194
Parent terms: is a glycosyltransferase activity
Child terms with annotated genes: acetylglucosaminyltransferase activity (39); acetylgalactosaminyltransferase activity (33); glucuronosyltransferase activity (20); UDP-galactosyltransferase activity (21); UDP-glucosyltransferase activity (12); UDP-xylosyltransferase activity (9); hyaluronan synthase activity (3)
